Organism: Gallus gallus
Source: Gene Ontology annotations
Aspect: biological process
Evidence codes: IEA electronic annotation

Genes annotated directly (1):
- PINK1 (PTEN induced putative kinase 1): involved in, IEA

GO term: maintenance of protein location in mitochondrion
Any process in which a protein is maintained in a specific location in a mitochondrion, and is prevented from moving elsewhere.
Identifier: GO:0072656
Parent terms: is a maintenance of protein localization in organelle; part of protein localization to mitochondrion
